Organism: Caenorhabditis elegans
Source: Alliance of Genome Resources curated wild-type expression

Genes expressed here (1):
- lin-29 (C2H2-type domain-containing protein;Zinc finger transcription factor lin-29): (Nematoda Life Stage, immunohistochemistry) PMID:9986728

Structure: B.alap
post-embryonic cell of pedigree B.alap
Identifier: WBbt:0007047
Parent terms: is a post-embryonic cell
